microRNA set: CRELD1
Species: Homo sapiens
Database: miEAA, NPInter mature

microRNAs (51):
hsa-miR-329-3p, hsa-miR-3182, hsa-miR-1249-3p, hsa-miR-107, hsa-miR-518c-3p, hsa-miR-1272, hsa-miR-877-3p, hsa-miR-766-3p, hsa-miR-4273, hsa-miR-33a-3p, hsa-miR-3133, hsa-miR-3065-3p, hsa-miR-148a-3p, hsa-miR-342-3p, hsa-miR-301a-3p, hsa-miR-1322, hsa-miR-3184-3p, hsa-miR-544a, hsa-miR-377-3p, hsa-miR-152-3p, hsa-miR-641, hsa-miR-938, hsa-miR-526b-3p, hsa-miR-125b-2-3p, hsa-miR-362-5p,
hsa-miR-517-5p, hsa-miR-503-5p, hsa-miR-628-3p, hsa-miR-148b-3p, hsa-miR-202-3p, hsa-miR-33b-3p, hsa-miR-640, hsa-miR-29a-3p, hsa-miR-362-3p, hsa-miR-516a-3p, hsa-miR-103a-2-5p, hsa-miR-2117, hsa-miR-1825, hsa-miR-1911-3p, hsa-miR-21-3p, hsa-miR-29b-2-5p, hsa-miR-767-3p, hsa-miR-4251, hsa-miR-145-3p, hsa-miR-1184, hsa-miR-934, hsa-miR-1204, hsa-miR-542-3p, hsa-miR-423-5p, hsa-miR-29c-3p,
hsa-miR-22-3p
